Sick Building Syndrome
Homo sapiens, Harmonizome dataset DisGeNET Gene-Disease Associations

An extrinsic allergic alveolitis that is characterized by a set of symptoms such as headache, fatigue, eye irritation, and breathing difficulties that affect workers in modern airtight office buildings. The disease is caused by indoor pollutants (as formaldehyde fumes, particulate matter, or microorganisms), and the symptoms tend to disappear when affected individuals leave the building. (Human Disease Ontology, DOID_2710)

Link: https://www.disgenet.org/browser/0/1/0/C0037050
Set type: disease
Association: gene-disease associations curated from genetic association studies
Measurement: genetic association by data aggregation from genome-wide association and other genetic association studies

Genes (1):
PNPLA6
